HUH7
Homo sapiens, Harmonizome dataset CCLE Cell Line Gene CNV Profiles

HuH-7 is a well differentiated hepatocyte derived cellular carcinoma cell line that was originally taken from a liver tumor in a 57-year-old Japanese male in 1982. The line was established by Nakabayshi, H. and Sato, J. HuH-7 is an immortal cell line of epithelial-like tumorigenic cells. It usually grow in 2D monolayers. (Experimental Factor Ontology, EFO_0005384)

Set type: cell line
Association: gene-cell line associations by copy number variation of gene across cell lines
Measurement: copy number variation by microarray

High copy number (947):
PQBP1, EPHA5-AS1, ERAS, SERPING1, SMTNL1, GAGE2E, MAGIX, KCND1, GAGE2A, GAGE2B, UBE2L6, TIMM17B, ZDHHC5, TBC1D25, WDR13, CCDC120, SUV39H1, OSBP, PRICKLE3, GAGE2D, CLP1, GAGE2C, GLOD5, WDR45, GAGE8,
EPHA5, GAGE13, GPKOW, SPATA31D5P, GRIPAP1, PATL1, PCSK1N, PIM2, MIR130A, TIMM10, PRAF2, GATA1, PAGE1, HDAC6, TFE3, SPATA31D4, SPATA31D3, SPATA31D1, CCDC22, SLC35A2, TMX2, SELENOH, GAGE1, GAGE5, GAGE4,
PLP2, GAGE6, GAGE12D, BTBD18, EBP, GAGE12G, GAGE12F, SLC43A1, GAGE12B, GAGE12J, OTUD5, SYP, GAGE12E, BMP15, GAGE12H, GAGE7, PPP1R3F, RBM3, FTSJ1, SLC38A5, PORCN, MED19, RTN4RL2, MIR3162, FOXP3,
GAGE12I, WAS, GAGE12C, YPEL4, OR5AK2, OR5AK4P, OR9G4, EPHX2, MUC15, PLAAT3, SLC22A9, BRMS1, DGKK, CD248, B3GNT1, SHROOM4, SLC29A2, SSX3, RIN1, RTN3, GSPT2, CACNA1F, CCNB3, TMX2-CTNND1, CTNND1,
ATL3, AKAP4, OR8U8, ACTN3, CCDC87, CTSF, ZDHHC24, BBS1, PACS1, KLC2, RAB1B, LGALS12, PLAAT4, PLAAT2, PLAAT5, SMIM20, MIR4275, TBC1D19, STIM2, CCKAR, SEL1L3, LGI2, RBPJ, SEPSECS, PI4K2B,
SEPSECS-DT, DHX15, MIR573, CCDC149, PPARGC1A, ANAPC4, SLC34A2, ZCCHC4, LOC100505912, KCNIP4-IT1, GBA3, ADGRA3, ANO3, SLC5A12, SMPX, KLHL34, CNKSR2, FMNL2, PRSS45P, NUBPL, HECTD1, ARHGAP5, HEATR5A, ARHGAP5-AS1, DTD2,
GPR33, FCGR2A, TMEM151A, CNIH2, YIF1A, BBOX1, FIBIN, NUDT11, MIR362, NPAS4, PAGE4, MRPL11, NUDT10, MIR660, MIR532, SSX1, USP27X, USP27X-DT, MAGED1, MIR500B, MIR500A, MIR502, CLCN5, MIR501, MIR188,
DPP3, PELI3, LINC01618, RASL11B, DANCR, SNORA26, MIR4449, ERVMER34-1, POU5F2, MIR2277, NR2F1-AS1, NR2F1, SOD3, PRKD1, PACRGL, LRFN4, TOP6BL, RCE1, SPTBN2, RBM4B, RBM14-RBM4, CCS, RBM14, RRN3P3, NPIPB5,
SMG1P1, SGCB, LRRC66, OTOAP1, DCUN1D4, USP46, SLIT2-IT1, TMEM138, CYB561A3, TKFC, TMEM216, DDB1, CPSF7, CD5, SLC15A3, VPS37C, TMEM109, CD6, TMEM132A, PRPF19, ZP1, PTGDR2, CCDC86, LOC100506071, SCFD1,
G2E3, COCH, SCN3A, MIR624, AP4S1, STRN3, SLC38A11, MIR218-1, LINC01085, SYT12, C11orf86, RBM4, SLC43A3, LINC01203, TMPRSS11GP, TMPRSS11A, EGFL6, SMC1A, HSD17B10, RIBC1, KDM5C, SPATA18, ZNF518B, CLNK, FAM120C,
MIR98, MIRLET7F2, HUWE1, QDPR, CLRN2, TAPT1-AS1, FGFBP1, TAPT1, FGFBP2, ZBED11, FBXL5, PGA3, BST1, CD38, NCAPG, DCAF16, MED28, FAM184B, SCN2A, C1QTNF7, NIPSNAP1, CC2D2A, NKX3-2, LINC01097, LINC01096,
MIR5091, THOC5, ARB2A, HSP90AB2P, LOC550113, SYT14P1, RHOD, PRPS2, TLR8, TLR8-AS1, TLR7, ATXN3L, GS1-600G8.3, FAM9C, TMSB4X, TMPRSS11B, TMPRSS11BNL, FTLP10, MIR1252, FAM9A, FAM9B, LOC100288814, AMELX, HCCS, MSL3,
TCEANC, RAB9A, GPM6B, OFD1, GEMIN8, TRAPPC2, IQSEC2, LRRC10B, SYT7, MIR4488, SDHAF2, SAXO4, SCFD2, WNK3, FAM86C2P, VWCE, PGA4, LCORL, MIR572, HS3ST1, NF2, CPEB2, CPEB2-DT, RAB28, BOD1L1,
RFPL1, RFPL1S, BEST1, FTH1, RAB3IL1, PCDH7, ZNRF3-AS1, ZNRF3, PC, RPLP0P2, C22orf31, TBL1X, SHROOM2, ANOS1, CLCN4, GPR143, GLRA2, PHF8, RHBDD3, AIP, PITPNM1, CABP2, CDK2AP2, EMID1, PGA5,
XBP1, COA5, UNC50, MGAT4A, CNGA3, INPP4A, UPF1, KREMEN1, GDF1, CERS1, NUDT8, GSTP1, DOC2GP, NDUFV1, COBLL1, LDB2, FADS3, LAP3, VCX3B, TBC1D10C, PPP1CA, CARNS1, GPR152, CORO1B, RPS6KB2,
PTPRCAP, C11orf24, MID1, UNC93B1, FANCB, MOSPD2, SYT1, TSR2, FGD1, GNL3L, PAH, SNORD125, MIR3653, AP1B1, GAS2L1, RASL10A, KMT5B, TBX10, EWSR1, CABP4, TMEM134, PROM1, CCDC117, HSCB, LIPT1,
MITD1, C2orf15, MRPL30, TSGA10, HOMER3, DDX49, NCKAP5, COPE, VWA3B, CRACDL, DAGLA, MYRF-AS1, MYRF, MIR1908, FADS2, MIR611, FEN1, TMEM258, FADS1, ALDH3B1, NDUFS8, TCIRG1, MIR4691, ASB9, PIGA,
VEGFD, ASB11, RAI2, SCML1, SCML2, BEND2, SCARNA9L, RPS6KA3, EIF1AX, MIR3928, RNF185, PLA2G3, INPP5J, AP1S2, ZRSR2, INE2, CA5B, ACE2, BMX, CLTRN, LOC100130987, GRK2, ANKRD13D, POLD4, SSH3,
CLCF1, RAD9A, MYO18B, SMTN, SELENOM, EBLN3P, MIR4767, VCX, TMPRSS11F, CCDC38, ALDH3B2, ACY3, SUGP2, TOMM5, MIR4476, CHKA, MAGT1, ATP7A, COX7B, PGAM4, ADGRG2, PPEF1, CDKL5, RS1, PHKA2-AS1,
PHKA2, SH3KBP1, PDHA1, LOC729609, MAP7D2, MIR23C, BCLAF3, GRPR, KDM2A, MIR4475, ZBTB5, ZCCHC7, PNPLA4, WWC3, EXOSC3, SLC25A51, DCAF10, ZNF682, POLR1E, MIR4540, SLC25A42, FRMPD1, ARMC6, MAP3K15, ATRX,
REPS2, ZNF728, SLIT2, CA5BP1, GRHPR, FBXO10, TRMT10B, ARHGAP6, ZNF737, ZNF90, MAGEE1, GMIP, LPAR2, ATP13A1, YJEFN3, CILP2, NDUFA13, TSSK6, PBX4, LINC00663, FGF16, MIR4768, TMEM161A, TTC3P1, MAGEE2,
PUDP, RLIM, VCX3A, MIR4770, NLGN4X, LOC389906, CCKBR, MEF2B, BORCS8, BORCS8-MEF2B, ZNF101, RBBP7, ZNF714, MAU2, NHS, ZNF626, ZNF430, ZNF85, MELK, CDX4, NAP1L6P, NAP1L2, STS, MIR1270, MIR421,
MIR374A, ZCCHC13, MIR374B, XIST, MIR545, MIR374C, PBDC1, FRMPD4, TM6SF2, HAPLN4, SUGP1, NPAS2, RPS26P11, ZNF486, GNE, PABPC1L2B, TXLNG, ZNF506, ARSL, GATAD2A, ZNF431, CST8, ZNF98, GOLGA2P9, S100G,
MIR548AX, ZNF253, ZNF93, ZNF99, ZNF724, ZNF826P, MAP2K4P1, PABPC1L2A, SLC16A2, JPX, ZNF729, NR2C2AP, RFXANK, ZNF726, NCAN, RNF38, CTPS2, ZNF429, ARSD, ARSH, ZNF493, LINC00664, ZNF708, ZNF738, ZNF492,
ZNF91, ERCC6L, PIN4, FLJ44635, RTL5, NALF2, LINC01546, MXRA5, PRKX, ZNF14, ABCB7, FTX, NEXMIF, ZDHHC15, SLC2A9, LOC641367, ZNF100, ZNF675, ZNF43, ZNF681, ZNF676, ZNF208, ARSF, RPS4X, PJA1,
PIR-FIGF, PIR, TSIX, RPSA2, HAVCR1P1, CXCR3, GCNA, INGX, OGT, MIR384, PHKA1, CITED1, SYAP1, MIR610, KIF18A, GYG2, YTHDC1, ZNF254, AWAT1, TEX11, P2RY4, GDPD2, DLG3, PDZD11, NLGN3,
MED12, SNX12, IL2RG, CXorf65, FOXO4, AUTS2, WWP2, LOC100132741, LINC00891, GJB1, ITGB1BP2, NONO, TAF1, ZMYM3, CFHR4, HDAC8, BDNF, NHSL2, OR4C11, PAX5, RAB41, ARR3, KIF4A, EFNB1, MIR3138,
CHIC1, CFHR1, SLC7A3, OR8J1, OR8K1, TPD52L1, WDR1, LOC100133461, YIPF6, OR8U1, TMEM17, MIR676, AWAT2, OTUD6A, DGAT2L6, MIR548I2, EDA2R, ADRA2C, LIN7C, BDNF-AS, FIP1L1, DRD5, STARD8, OR8K3, OR8H1,
CFAP99, ZNF257, OR5T1, RNF4, METTL15, OR4C15, AR, LDLRAD4-AS1, CCDC34, LGR4, CIDEA, OR5T3, LRPAP1, SLC75A1, NOP14-AS1, ADD1, NOP14, HTT-AS, GRK4, MIR4798, OR4F4, MIR4800, HAUS3, MXD4, HGFAC,
ZFYVE28, OPHN1, CEP76, PTPN2, LINC00955, PSMG2, EDA, OR4C16, C18orf61, CEP192, FAM86EP, SEH1L, HTRA3, TNIP2, AFG3L2, PRELID3A, FLJ36777, GRPEL1, TUBB6, CFAP184, TADA2B, LOC100129931, MIR4454, TBC1D14, AFAP1-AS1,
AFAP1, SPIRE1, PRDM14, PSAPL1, TMED11P, RNF212, SH3TC1, CTBP1-DT, LOC100130872, CTBP1, GPR78, IGBP1, MSANTD1, SH3BP2, ACOX3, FAM193A, TRMT44, HTT, OR4C6, DOK7, MPPE1, MIR378D1, TMEM175, GAK, RNU6-35P,
SPON2, HMX1, LOC650293, LOC285484, WFS1, JAKMIP1, IDUA, DGKQ, ERLEC1, CHAC2, MIR1468, ABLIM2, UPRT, CHMP1B, UVSSA, CRIPAK, CPZ, S100P, BLOC1S4, MRFAP1L1, LOC93622, MAN2B2, MRFAP1, FSHB, GSX2,
IMPA2, MIR3682, GPR75, PSME4, KIT, XKR9, ATP5ME, PIGG, FRMD8P1, LACTB2, LOC286190, TRAM1, MIR4274, NCOA2, FGFRL1, SLC26A1, GPR75-ASB3, ASB3, FAM47C, ZNF721, PIEZO2, LINC01281, AKAP17A, ASMT, LOC728040,
RPL21P44, CHIC2, ZNF141, AFM, ZNF876P, LDLRAD4, CRMP1, DYNLT3, XK, CYBB, PDGFRA, ASPNAT, ARL14EP, LAS1L, ZC3H12B, PCGF3, MAEA, MYL5, SLC49A3, LINC00102, CD99P1, PDE6B, ASB12, AMER1, PPP2R2C,
AFP, ALB, KIAA0232, OR5D13, OR4S2, TSPYL6, ARHGEF9, IMMP1L, LETM1, GNAL, UBE2E2, TMEM129, SLBP, FAM53A, DNAJC24, RCN1, OR5L2, UBQLN2, ZXDB, LINC00691, ZNF732, CD99, RAB5A, UQCRBP1, OR5T2,
EFHB, SGO1, SRPX, OTC, PP2D1, NELFA, MIR943, SCARNA22, NICOL1, PAX6, USP17L27, USP17L26, USP17L29, USP17L19, USP17L24, USP17L25, USP17L30, USP17L18, USP17L10, USP17L28, USP17L15, USP17L13, USP17L20, USP17L22, USP17L6P,
USP17L21, USP17L5, USP17L9P, USP17L12, USP17L11, USP17L17, RGS12, FAM47A, MTMR8, HEPH, NEFH, SGO1-AS1, PLCXD1, GTPBP6, KCNA4, DUSP21, MAOB, DCDC1, POLN, GPR82, GPR34, PPP1R2C, MAOA, OR5D18, OR5D14,
OR5L1, OR6Q1, NR1D2, DHRSX, ZBED1, XG, CRLF2, MIR3690, CSF2RA, ASMTL-AS1, IL3RA, SLC25A6, THRB-AS1, MAGEB16, NKIRAS1, RPL15, RTN4, TMEM47, MOBP, RPGR, KAT2B, PAX6-AS1

Low copy number (132):
- TENT5D (terminal nucleotidyltransferase 5D)
- SH3BGRL (SH3 domain binding glutamate rich protein like)
- PABPC5 (poly(A) binding protein cytoplasmic 5)
- ADGRB2 (adhesion G protein-coupled receptor B2)
- P2RY10 (P2Y receptor family member 10)
- POU3F4 (POU class 3 homeobox 4)
- MIR548M (microRNA 548m)
- LPAR4 (lysophosphatidic acid receptor 4)
- MCF2L2 (MCF.2 cell line derived transforming sequence-like 2)
- ITM2A (integral membrane protein 2A)
- MIR4328 (microRNA 4328)
- PCAT4 (prostate cancer associated transcript 4)
- RNF220 (ring finger protein 220)
- JMJD1C (jumonji domain containing 1C)
- ZNF37BP (zinc finger protein 37B, pseudogene)
- RTL3 (retrotransposon Gag like 3)
- CLEC18A (C-type lectin domain family 18 member A)
- G3BP2 (G3BP stress granule assembly factor 2)
- TGM7 (transglutaminase 7)
- POF1B (POF1B actin binding protein)
- ZNF711 (ZFX family zinc finger ZNF711)
- PLD5 (phospholipase D family member 5)
- NAP1L3 (nucleosome assembly protein 1 like 3)
- ADGRE4P (adhesion G protein-coupled receptor E4, pseudogene)
- HMGN5 (high mobility group nucleosome binding domain 5)
- CPXCR1 (CPX chromosome region candidate 1)
- CT45A1 (cancer/testis antigen family 45 member A1)
- ELOVL2-AS1 (ELOVL2 antisense RNA 1)
- UBE2DNL (ubiquitin conjugating enzyme E2 D N-terminal like (pseudogene))
- SATL1 (spermidine/spermine N1-acetyl transferase like 1)
- BRWD3 (bromodomain and WD repeat domain containing 3)
- TGIF2LX (TGFB induced factor homeobox 2 like X-linked)
- CYLC1 (cylicin 1)
- PDXDC2P-NPIPB14P (PDXDC2P-NPIPB14P readthrough, transcribed pseudogene)
- ANKRD17 (ankyrin repeat domain 17)
- AKR1C3 (aldo-keto reductase family 1 member C3)
- CT45A2 (cancer/testis antigen family 45 member A2)
- FAM133A (family with sequence similarity 133 member A)
- HDX (highly divergent homeobox)
- CHM (CHM Rab escort protein)
- GPR174 (G protein-coupled receptor 174)
- GAREM1 (GRB2 associated regulator of MAPK1 subtype 1)
- TGM5 (transglutaminase 5)
- EID3 (EP300 interacting inhibitor of differentiation 3)
- TXNRD1 (thioredoxin reductase 1)
- PHTF2 (putative homeodomain transcription factor 2)
- TMEM60 (transmembrane protein 60)
- MAGI2-AS3 (MAGI2 antisense RNA 3)
- DHCR24 (24-dehydrocholesterol reductase)
- SULT1C3 (sulfotransferase family 1C member 3)
- CT45A3 (cancer/testis antigen family 45 member A3)
- APOOL (apolipoprotein O like)
- TBX22 (T-box transcription factor 22)
- SNORD115-8 (small nucleolar RNA, C/D box 115-8)
- KLHL4 (kelch like family member 4)
- ITFG1 (integrin alpha FG-GAP repeat containing 1)
- MIR9-2 (microRNA 9-2)
- MIR9-2HG (MIR9-2 host gene)
- KIFAP3 (kinesin associated protein 3)
- PHEX (phosphate regulating endopeptidase X-linked)
- MAGI2-AS2 (MAGI2 antisense RNA 2)
- FGL2 (fibrinogen like 2)
- PMS2P9 (PMS1 homolog 2, mismatch repair system component pseudogene 9)
- AK5 (adenylate kinase 5)
- RSBN1L (round spermatid basic protein 1 like)
- RPL13AP17 (ribosomal protein L13a pseudogene 17)
- FBXL17 (F-box and leucine rich repeat protein 17)
- CCDC146 (coiled-coil domain containing 146)
- HLA-DRB6 (major histocompatibility complex, class II, DR beta 6 (pseudogene))
- APTR (Alu-mediated CDKN1A/p21 transcriptional regulator)
- GSAP (gamma-secretase activating protein)
- DTX2P1-UPK3BP1-PMS2P11 (DTX2P1-UPK3BP1-PMS2P11 readthrough, transcribed pseudogene)
- ADAM12 (ADAM metallopeptidase domain 12)
- RPS6KA6 (ribosomal protein S6 kinase A6)
- FRMPD2B (FERM and PDZ domain containing 2B (pseudogene))
- FGF7P6 (fibroblast growth factor 7 pseudogene 6)
- PTPN12 (protein tyrosine phosphatase non-receptor type 12)
- GOLGA6L1 (golgin A6 family like 1)
- RNU6-52P (RNA, U6 small nuclear 52, pseudogene)
- LINC00442 (long independently transcribed non-coding RNA 442)
- RPA4 (replication protein A4)
- TPH2 (tryptophan hydroxylase 2)
- FCGR2B (Fc gamma receptor IIb)
- MALL (mal, T cell differentiation protein like)
- TUBA3C (tubulin alpha 3c)
- ANKRD26P3 (ankyrin repeat domain 26 pseudogene 3)
- SNORD115-10 (small nucleolar RNA, C/D box 115-10)
- SNORD115-5 (small nucleolar RNA, C/D box 115-5)
- SNORD115-9 (small nucleolar RNA, C/D box 115-9)
- SNORD115-12 (small nucleolar RNA, C/D box 115-12)
- SNORD109B (small nucleolar RNA, C/D box 109B)
- SNORD109A (small nucleolar RNA, C/D box 109A)
- ANKRD20A9P (ankyrin repeat domain 20 family member A9, pseudogene)
- KIR3DL2 (killer cell immunoglobulin like receptor, three Ig domains and long cytoplasmic tail 2)
- LMTK1 (lemur tail kinase 1)
- FER1L6-AS1 (FER1L6 antisense RNA 1)
- TP53TG3D (TP53 target 3D)
- RIGI (RNA sensor RIG-I)
- CHD6 (chromodomain helicase DNA binding protein 6)
- KANSL1 (KAT8 regulatory NSL complex subunit 1)
- PCDH11X (protocadherin 11 X-linked)
- TLCD4-RWDD3 (TLCD4-RWDD3 readthrough)
- LCE3E (late cornified envelope 3E)
- LCE3D (late cornified envelope 3D)
- EML4 (EMAP like 4)
- HCN1 (hyperpolarization activated cyclic nucleotide gated potassium channel 1)
- LUZP2 (leucine zipper protein 2)
- SLA (Src like adaptor)
- CHODL (chondrolectin)
- PLA2G6 (phospholipase A2 group VI)
- TLCD5 (TLC domain containing 5)
- MIR4683 (microRNA 4683)
- FZD8 (frizzled class receptor 8)
- LOC649133
- JAK1 (Janus kinase 1)
- GJD4 (gap junction protein delta 4)
- POU2F3 (POU class 2 homeobox 3)
- ASTN2 (astrotactin 2)
- NUTM2G (NUT family member 2G)
- FER1L6 (fer-1 like family member 6)
- CCNY (cyclin Y)
- DACH2 (dachshund family transcription factor 2)
- TG (thyroglobulin)
- SLC6A10P (solute carrier family 6 member 10, pseudogene)
- UNC13C (unc-13 homolog C)
- AXDND1 (axonemal dynein light chain domain containing 1)
- ARHGEF12 (Rho guanine nucleotide exchange factor 12)
- FRG2 (FSHD region gene 2)
- LRRC37A2 (leucine rich repeat containing 37 member A2)
- ANKRD30A (ankyrin repeat domain 30A)
- MED26 (mediator complex subunit 26)
- SOX5 (SRY-box transcription factor 5)
